CACNA1D
Homo sapiens, miEAA, NPInter mature

microRNAs (74):
- hsa-miR-509-3p
- hsa-miR-369-3p
- hsa-miR-144-3p
- hsa-miR-655-3p
- hsa-miR-548d-3p
- hsa-miR-323b-3p
- hsa-miR-548t-5p
- hsa-miR-17-3p
- hsa-miR-591
- hsa-miR-126-3p
- hsa-miR-548a-5p
- hsa-miR-490-3p
- hsa-miR-125b-2-3p
- hsa-miR-338-3p
- hsa-miR-548l
- hsa-miR-545-3p
- hsa-miR-493-3p
- hsa-miR-323a-3p
- hsa-miR-582-3p
- hsa-miR-150-3p
- hsa-miR-7-1-3p
- hsa-miR-548c-3p
- hsa-miR-137-3p
- hsa-miR-216b-5p
- hsa-miR-135a-5p
- hsa-miR-130b-3p
- hsa-miR-4277
- hsa-miR-944
- hsa-miR-143-3p
- hsa-miR-509-3-5p
- hsa-miR-526b-3p
- hsa-miR-548n
- hsa-miR-548i
- hsa-miR-16-2-3p
- hsa-miR-300
- hsa-miR-7-2-3p
- hsa-miR-524-3p
- hsa-miR-195-3p
- hsa-miR-520d-3p
- hsa-miR-3120-3p
- hsa-miR-551b-3p
- hsa-miR-1258
- hsa-miR-32-3p
- hsa-miR-633
- hsa-miR-139-3p
- hsa-miR-492
- hsa-miR-548h-5p
- hsa-miR-656-3p
- hsa-miR-548j-5p
- hsa-miR-651-5p
- hsa-miR-711
- hsa-miR-181c-3p
- hsa-miR-381-3p
- hsa-miR-101-3p
- hsa-miR-1283
- hsa-miR-3163
- hsa-miR-3117-3p
- hsa-miR-224-3p
- hsa-miR-548v
- hsa-miR-1184
- hsa-miR-551a
- hsa-miR-1205
- hsa-miR-607
- hsa-miR-4275
- hsa-miR-576-3p
- hsa-miR-556-3p
- hsa-miR-96-3p
- hsa-miR-660-5p
- hsa-miR-548b-3p
- hsa-miR-489-3p
- hsa-miR-559
- hsa-miR-135b-3p
- hsa-miR-1304-5p
- hsa-miR-548w
